# placental growth factor receptor activity

Organism: Rattus norvegicus
Source: Gene Ontology annotations
Aspect: molecular function
Evidence codes: ISO sequence orthology

Combining with placental growth factor (PlGF) receptor ligand and transmitting the signal across the plasma membrane to initiate a change in cell activity.

Genes annotated directly (1):
- Flt1 (Fms related receptor tyrosine kinase 1): enables, ISO

Identifier: GO:0036332
Synonyms: placental growth factor-activated receptor activity; PlGF-activated receptor activity
Parent terms: is a transmembrane receptor protein tyrosine kinase activity
